GO term: fatty acid ligase activity
Species: Mus musculus
Database: Gene Ontology annotations
Description: Catalysis of the ligation of a fatty acid to an acceptor, coupled to the hydrolysis of ATP.
Identifier: GO:0015645
Synonyms: fatty-acid ligase activity
Parent terms: is a acid-thiol ligase activity; is a ATP-dependent activity
Child terms with annotated genes: fatty acid-CoA ligase activity (25)
Aspect: molecular function
Evidence codes: IBA biological aspect of ancestor; IDA direct assay; IEA electronic annotation; ISO sequence orthology; ISS sequence or structural similarity

Genes annotated directly (5):
- Acsm5 (acyl-CoA synthetase medium-chain family member 5): enables, IBA
- Acsm1 (acyl-CoA synthetase medium-chain family member 1): enables, IDA PMID:11470804; IDA PMID:12709059; IBA
- Acsm3 (acyl-CoA synthetase medium-chain family member 3): enables, IDA PMID:11470804; IBA
- Acsm4 (acyl-CoA synthetase medium-chain family member 4): enables, ISS; IBA; ISO; IEA
- Acsm2 (acyl-CoA synthetase medium-chain family member 2): enables, IBA

Further genes annotated to more specific terms (20):
Aacs, Acsbg1, Acsbg2, Acsbg3, Acsf2, Acsf3, Acsl1, Acsl3, Acsl4, Acsl5, Acsl6, Acss1, Acss2, Acss3, Slc27a1, Slc27a2, Slc27a3, Slc27a4, Slc27a5, Slc27a6
